Signature: StemCell_Riggi08_46genes
Species: Homo sapiens
Database: GeneSigDB
Description: Table 1. EWS-FLI-1–induced differentiation markers and candidate target genes
Tissue: Stem Cell
Study organism: Human
Platform: affy_U133Plus2
Source paper: PMID 18381423, Table11

Genes (40):
- NLGN4X (neuroligin 4 X-linked)
- DKK2 (dickkopf Wnt signaling pathway inhibitor 2)
- EZH2 (enhancer of zeste 2 polycomb repressive complex 2 subunit)
- BHLHE22 (basic helix-loop-helix family member e22)
- BCL11B (BCL11 transcription factor B)
- CALCB (calcitonin related polypeptide beta)
- CYP26B1 (cytochrome P450 family 26 subfamily B member 1)
- JAK1 (Janus kinase 1)
- SYNPR (synaptoporin)
- LRRC4C (leucine rich repeat containing 4C)
- EGR2 (early growth response 2)
- ADRB3 (adrenoceptor beta 3)
- CALCA (calcitonin related polypeptide alpha)
- TMEM37 (transmembrane protein 37)
- PCSK2 (proprotein convertase subtilisin/kexin type 2)
- NTNG1 (netrin G1)
- NKX2-2 (NK2 homeobox 2)
- ZDHHC21 (zDHHC palmitoyltransferase 21)
- COL11A1 (collagen type XI alpha 1 chain)
- NPY1R (neuropeptide Y receptor Y1)
- RNF141 (ring finger protein 141)
- MSX1 (msh homeobox 1)
- NPTX2 (neuronal pentraxin 2)
- OLFML3 (olfactomedin like 3)
- UPP1 (uridine phosphorylase 1)
- SOX2 (SRY-box transcription factor 2)
- ITM2A (integral membrane protein 2A)
- STEAP2 (STEAP2 metalloreductase)
- MAPT (microtubule associated protein tau)
- LINGO1 (leucine rich repeat and Ig domain containing 1)
- NELL2 (neural EGFL like 2)
- NTRK1 (neurotrophic receptor tyrosine kinase 1)
- MMP1 (matrix metallopeptidase 1)
- CITED2 (Cbp/p300 interacting transactivator with ED-rich tail 2)
- NRCAM (neuronal cell adhesion molecule)
- CSPG5 (chondroitin sulfate proteoglycan 5)
- ID2 (inhibitor of DNA binding 2)
- NGFR (nerve growth factor receptor)
- IGF1 (insulin like growth factor 1)
- TNC (tenascin C)
